Set: gallium nitrate
Species: Homo sapiens
Database: Harmonizome dataset CTD Gene-Chemical Interactions
Link: http://ctdbase.org/detail.go?type=chem&acc=C027235
Set type: chemical
Association: gene-chemical associations by manual literature curation
Measurement: association by literature curation

Genes (8):
HMOX1, BAX, CASP3, MT2A, PTH, NFE2L2, TF, ALB
